Actin Binding (GO:0003779)
Homo sapiens, Enrichr library GO Molecular Function 2026

Set type: genes annotated to a Gene Ontology molecular function
Resource: http://www.geneontology.org/

Genes (198):
ABITRAM, ABL1, ABL2, ABLIM1, ABRA, ACE, ACTN4, ADCY8, ADD1, ADD2, ALDOA, ALKBH4, ANG, ANLN, ARPC1A, AVIL, BCL7B, CALD1, CAP1, CAP2, CAPZA1, CAPZB, CCDC88A, CCR5, CDK5R2,
CEACAM1, CGN, CNN2, COBL, CORO1A, CORO2B, CORO7, COTL1, CXCR4, DAG1, DBN1, DBNL, DMD, DMTN, DYRK1A, EMD, EPS8, EPS8L1, EPS8L2, EPS8L3, EZR, FERMT2, FHDC1, FHL3, FLII,
FLNB, FMN1, FMN2, FSCN1, FSCN2, FXYD5, GAS2L3, GBP1, GC, GCSAM, GIPC1, GSN, HDGF, HNRNPU, HPCA, IQGAP2, ITGB1, KCNMA1, KIF18A, KLHL1, KLHL2, KLHL27, LCP1, LDB3, LIMA1,
LMOD1, LMOD2, LMOD3, LRRC10, LRRK2, LSP1, MACF1, MAEA, MAP1A, MAP1B, MAP1S, MAPT, MEFV, MICAL1, MICAL2, MICAL3, MLPH, MRTFA, MSN, MSRB1, MSRB2, MTSS1, MTSS2, MYH10, MYH9,
MYL2, MYL3, MYL4, MYO19, MYO1F, MYO6, MYO9B, MYOZ1, MYOZ2, MYOZ3, MYRIP, NCALD, NF2, NOD2, NOS3, NRAP, P4HB, PACRG, PARVA, PARVB, PARVG, PAWR, PDLIM1, PDLIM2, PDLIM3,
PDLIM4, PDLIM5, PDLIM7, PFN1, PFN2, PFN3, PFN4, PHACTR1, PHACTR2, PHACTR3, PHACTR4, PIP, PLEKHG3, PLEKHH2, PPP1R42, PRICKLE4, PRKCE, PRKN, PTK2, RDX, RUSC1, SCIN, SHROOM2, SLC6A2, SMTN,
SNCA, SORBS1, SPATA32, SPEF1, SPTAN1, SPTB, SPTBN1, SPTBN2, SPTBN4, SPTBN5, SSH1, SSH2, SSH3, SYNE1, SYNE2, SYNPO, SYNPO2, SYNPO2L, TLN2, TLNRD1, TMOD1, TMOD2, TMOD3, TMOD4, TMSB10,
TMSB15A, TMSB15B, TMSB4X, TMSB4Y, TNNC2, TNNI2, TNNI3, TNNT2, TNNT3, TPM1, TPM2, TPRN, TRPV4, TWF1, TWF2, UTRN, VASH1, VASH2, VCL, VPS16, WASF2, WASL, WIPF1
